regulation of membrane potential
Candida parapsilosis CDC317, Gene Ontology annotations

Any process that modulates the establishment or extent of a membrane potential, the electric potential existing across any membrane arising from charges in the membrane itself and from the charges present in the media on either side of the membrane.

Identifier: GO:0042391
Parent terms: is a regulation of biological quality
Aspect: biological process
Evidence codes: IEA electronic annotation

Genes annotated directly (1):
- CNH1 (Cnh1p): acts upstream of or within, IEA
